# miR-1-3p

Organism: Homo sapiens
Source: LncTarD

Negatively regulated targets (1):
- UCA1 (urothelial cancer associated 1): Urinary bladder cancer, sponge, cell growth(-);apoptosis process(+);cell motility(-); PMID 25015192
